Persistent Double Strand DNA Homologous Repair in Cancer
Homo sapiens, Enrichr library Elsevier Pathway Collection

Set type: genes taking part in a curated pathway
Resource: http://www.transgene.ru/disease-pathways/

Genes (30):
- ABRAXAS1 (abraxas 1, BRCA1 A complex subunit)
- ATM (ATM serine/threonine kinase)
- ATRX (ATRX chromatin remodeler)
- BARD1 (BRCA1 associated RING domain 1)
- BRCA1 (BRCA1 DNA repair associated)
- BRCA2 (BRCA2 DNA repair associated)
- BRCC3 (BRCA1/BRCA2-containing complex subunit 3)
- H2AX (H2A.X variant histone)
- HMGA1 (high mobility group AT-hook 1)
- MDC1 (mediator of DNA damage checkpoint 1)
- MIR100 (microRNA 100)
- MIR101-1 (microRNA 101-1)
- MIR15A (microRNA 15a)
- MIR16-1 (microRNA 16-1)
- MIR182 (microRNA 182)
- MIR18A (microRNA 18a)
- MIR26A1 (microRNA 26a-1)
- MIR421 (microRNA 421)
- MIRLET7A1 (microRNA let-7a-1)
- MRE11 (MRE11 double strand break repair nuclease)
- NBN (nibrin)
- RAD50 (RAD50 double strand break repair protein)
- RAD51 (RAD51 recombinase)
- RAD52 (RAD52 DNA repair protein)
- RBBP8 (RB binding protein 8, endonuclease)
- SMC1A (structural maintenance of chromosomes 1A)
- UBE2N (ubiquitin conjugating enzyme E2 N)
- UIMC1 (ubiquitin interaction motif containing 1)
- XRCC2 (X-ray repair cross complementing 2)
- XRCC3 (X-ray repair cross complementing 3)
